microRNA set: positive regulation of myeloid cell apoptotic process (GO:0033034)
Species: Rattus norvegicus
Database: miEAA, GO Annotations indirect mature

microRNAs (1):
rno-miR-141-3p
